GO term: negative regulation of ERBB signaling pathway
Species: Mus musculus
Database: Gene Ontology annotations
Description: Any process that stops, prevents or reduces the frequency, rate or extent of ERBB signaling pathway.
Identifier: GO:1901185
Synonyms: down regulation of EGF receptor family signaling pathway; down regulation of ErbB signaling; down regulation of ERBB signaling pathway; down regulation of ERBB signalling pathway; down-regulation of EGF receptor family signaling pathway; down-regulation of ErbB signaling
Parent terms: is a negative regulation of signal transduction; is a regulation of ERBB signaling pathway
Regulates: negatively regulates ERBB signaling pathway
Child terms with annotated genes: negative regulation of epidermal growth factor receptor signaling pathway (34); negative regulation of ERBB4 signaling pathway (2)
Aspect: biological process
Evidence codes: IMP mutant phenotype

Genes annotated directly (1):
- Lgmn (legumain): involved in, IMP PMID:21292981

Further genes annotated to more specific terms (36):
Acp4 Cadm1 Cbl Cblb Cblc Chmp6 Dab2ip Dusp3 Egfr Errfi1 Gprc5a Itga1 Mvp Nppa Nup62 Psen1 Psen2 Ptpn2 Ptprf Ptprj Rab7 Rnf115 Rnf126 Sh3gl2 Snx5
Socs4 Socs5 Spry1 Spry2 Spry3 Spry4 Tfap2a Tsg101 Vps25 Zfyve28 Zgpat
